Set: HP_CEREBRAL_WHITE_MATTER_ATROPHY
Species: Homo sapiens
Database: MSigDB 2026.2.Hs, Human Phenotype Ontology
Description: Cerebral white matter atrophy. The presence of atrophy (wasting) of the cerebral white matter. [HPO_CONTRIBUTOR:UToronto_htrang]
Exact source: HP:0012762

Members (63):
- SLITRK2 (SLIT and NTRK like family member 2)
- HACE1 (HECT domain and ankyrin repeat containing E3 ubiquitin protein ligase 1)
- NAXE (NAD(P)HX epimerase)
- CACNA1E (calcium voltage-gated channel subunit alpha1 E)
- AIMP1 (aminoacyl tRNA synthetase complex interacting multifunctional protein 1)
- GBA2 (glucosylceramidase beta 2)
- DNM1L (dynamin 1L)
- IRF2BPL (interferon regulatory factor 2 binding protein like)
- ERCC8 (ERCC excision repair 8, CSA ubiquitin ligase complex subunit)
- TRAPPC11 (trafficking protein particle complex subunit 11)
- SLC35A2 (solute carrier family 35 member A2)
- OPA1 (OPA1 mitochondrial dynamin like GTPase)
- NSUN3 (NOP2/Sun RNA methyltransferase 3)
- SPOUT1 (SPOUT domain containing methyltransferase 1)
- COG5 (component of oligomeric golgi complex 5)
- ALG11 (ALG11 alpha-1,2-mannosyltransferase)
- VPS41 (VPS41 subunit of HOPS complex)
- EIF2B4 (eukaryotic translation initiation factor 2B subunit delta)
- STUB1 (STIP1 homology and U-box containing protein 1)
- HYCC1 (hyccin PI4KA lipid kinase complex subunit 1)
- PHGDH (phosphoglycerate dehydrogenase)
- MDH2 (malate dehydrogenase 2)
- ALG3 (ALG3 alpha-1,3- mannosyltransferase)
- GTPBP2 (GTP binding protein 2)
- BCAP31 (B cell receptor associated protein 31)
- MYL9 (myosin light chain 9)
- IREB2 (iron responsive element binding protein 2)
- GPRC5B (G protein-coupled receptor class C group 5 member B)
- CSF1R (colony stimulating factor 1 receptor)
- MLC1 (modulator of VRAC current 1)
- CST3 (cystatin C)
- IDH1 (isocitrate dehydrogenase (NADP(+)) 1)
- TTC5 (tetratricopeptide repeat domain 5)
- EMC1 (ER membrane protein complex subunit 1)
- AQP4 (aquaporin 4)
- IBA57 (iron-sulfur cluster assembly factor IBA57)
- ATP8A2 (ATPase phospholipid transporting 8A2)
- ATXN2 (ataxin 2)
- ESAM (endothelial cell adhesion molecule)
- CPSF3 (cleavage and polyadenylation specific factor 3)
- NDUFA8 (NADH:ubiquinone oxidoreductase subunit A8)
- NFU1 (NFU1 iron-sulfur cluster scaffold)
- ERCC6 (ERCC excision repair 6, chromatin remodeling factor)
- USP7 (ubiquitin specific peptidase 7)
- MAG (myelin associated glycoprotein)
- POLR3K (RNA polymerase III subunit K)
- SLC6A1 (solute carrier family 6 member 1)
- PLAA (phospholipase A2 activating protein)
- DCX (doublecortin)
- PEX16 (peroxisomal biogenesis factor 16)
- STXBP1 (syntaxin binding protein 1)
- HEPACAM (hepatic and glial cell adhesion molecule)
- ASPA (aspartoacylase)
- DPM2 (dolichyl-phosphate mannosyltransferase subunit 2, regulatory)
- ALDH18A1 (aldehyde dehydrogenase 18 family member A1)
- HSD17B4 (hydroxysteroid 17-beta dehydrogenase 4)
- MAN2B1 (mannosidase alpha class 2B member 1)
- CREBBP (CREB binding lysine acetyltransferase)
- L2HGDH (L-2-hydroxyglutarate dehydrogenase)
- PPIB (peptidylprolyl isomerase B)
- FA2H (fatty acid 2-hydroxylase)
- GFM2 (GTP dependent ribosome recycling factor mitochondrial GFM2)
- SLC6A11 (solute carrier family 6 member 11)
